# Seckel syndrome 1

Organism: Xenopus tropicalis
Source: Alliance of Genome Resources disease annotations
Evidence codes: IEA electronic annotation

A Seckel syndrome that has material basis in homozygous or compound heterozygous mutation in the ATR gene on chromosome 3q23.

Associated genes (1):
- atr (ATR serine/threonine kinase): implicated via orthology, IEA based on ATR (Hsa)

Identifier: DOID:0070007
Synonyms: microcephalic primordial dwarfism 1; microcephalic primordial dwarfism I; nanocephalic dwarfism; SCKL1; Seckel-type dwarfism
Parent terms: is a Seckel syndrome; is a microcephaly; is a Facies; is a Dwarfism
